# positive regulation of peptidyl-threonine phosphorylation

Organism: Homo sapiens
Source: miEAA, miRPathDB GO Biological process mature

microRNAs (11):
hsa-miR-130b-3p hsa-let-7c-3p hsa-miR-301b-3p hsa-miR-196b-5p hsa-miR-1-3p hsa-miR-19a-3p hsa-miR-196a-5p hsa-miR-490-5p hsa-miR-451a hsa-miR-422a hsa-miR-130a-3p
